Organism: Homo sapiens
Source: ChEA3 tissue library, retina
Content: genes co-expressed with the factor in samples of this tissue

Co-expressed genes (299):
PRPH, GAP43, P2RX3, FERD3L, TFAP2D, ISLR2, NKAIN1, RFPL4B, NSG1, SLIT1, CHRNB3, TUBA1A, STMN2, EBF3, POU2F2, FKBP1B, DPYSL5, FAM131B, CNIH2, IRX2, POU6F2, LPAR2, RUSC1, SIT1, ISL1,
ADAM11, CPNE9, NAGK, OLFM1, CCER2, TUBB2B, FNDC5, CTD-2335O3.2, LRRC55, CACNG4, FXYD6, SNCA, EFNA3, CRMP1, INSRR, RALGDS, ACAT2, HCN3, PRRT2, TUBB, MLN, MACROH2A2, CRYGEP, NDUFA5P8, TDRD10,
RNF10P1, GDAP1L1, FGFBP3, SBK1, VSTM2L, TP53I11, STMN4, RP11-385J1.3, MAGED4B, FAR2, AGPAT4, TAC1, GAB2, FXYD7, GLI1, RP11-114M1.3, CLEC18B, CACNB3, CRABP1, ZFTA, SCUBE3, EOMES, ARHGAP33, EBF1, RP11-96L14.8,
BARHL2, SAA3P, ACTL6B, C14orf132, MARCKSL1, FSTL4, LRFN5, MAGED4, RBPMS2, HCRT, CCL1, KLHL1, TMEM178A, HMGCR, REEP1, FAM241B, FOXN4, ELAVL3, CLEC4G, BHMT, COL9A1, NTRK1, IRX4, TMEM132D, KCNQ2,
CATSPER4, RP11-12L8.2, SMIM18, FBN3, SYT7, SDK1, IGLV7-46, NHLH2, RIMS3, NECAB2, RPL31P54, H3P6, NYAP1, SHISA6, MAPT, NCAN, SLC7A10, KLF7, ATXN7L2, CRYGFP, TSGA10IP, RP11-483E23.3, ZHX2, S1PR3, CIMIP1,
CNR1, POU4F1, EPHB1, ZBTB12, ATAT1, HMGCS1, MICAL1, TEKT2, ELAVL2, MLLT11, HS3ST5, PSD2, ATOH7, SPSB4, GARIN5B, TMSB15A, PLPPR3, CCDC184, PBX2, CCNA1, DDAH2, MAPK15, DPYSL3, RBPMS, BCL7A,
PRSS46P, VANGL2, TLE6, RASSF10, ELAVL4, TOX2, RTN1, ZCCHC12, CUX2, FXYD6-FXYD2, BRINP2, SLC18A2, PIRT, INA, XPR1, TLE4, FYN, MTNR1A, CBLN2, CNTN2, SEPTIN3, TMEM169, CPA1, MEIS3, SEZ6L,
TRO, TMEM121B, EFNB3, ATP6V1B1, GPC2, DTX4, GNG2, RIT2, GPR161, MSTN, GAREM2, RP11-182J1.14, RSPH9, PTPN5, TRIM46, CARMIL3, NPPA, NOVA2, RAB15, AC093838.4, CPXM1, GABBR1, MTMR9LP, GPR173, PLEKHA6,
DNAI1, ALPK3, ZDHHC11, CCDC188, SEMA6C, SLC37A1, THBS3, CHD4, STMN1, COL2A1, CBX2, CALM2, POU3F1, CACNB1, CTB-167G5.7, GAL3ST4, DNMT3B, CD200, AP001331.1, CELF5, TENM3, OR7E91P, EFS, NXF4, SIX3,
UBE2L6, PTF1A, RNF175, IGLON5, MEX3A, ATL1, MAPK10, TENM4, POU4F2, DLX1, DYNLT1, RBM4B, PLEKHG4B, MVB12B, TMEM35A, NALF2, CXCR4, PI4KAP2, STX7, ADGRA1, TRIM45, PABPN1, TOX, DYNC1I2, CTC-278L1.1,
SHISA7, SOX3, DRP2, AGER, ZNF618, JAKMIP2, SLC6A2, SERP2, TMEFF1, MATCAP1, GALNT8, DNAJB5, PPP1R14C, SVBP, SQLE, PRSS45P, LRRC10B, JMJD7-PLA2G4B, RP13-685P2.8, HEY1, RP11-79D8.2, GREB1, HMGB1P47, TMSB15B, FGF19,
DAMA-236L13.19, SMARCD1, FEM1AP3, LRRN3, GET1P1, NHLH1, KCNE5, CTNND2, HMGB3, SYNGAP1, ADD2, GDI1, CSPG4P5, TEKT1, VDAC3, MSH5-SAPCD1, RP1-57E3.1, WASF1, PGM2L1, RGS12, RCOR2, CELF3, PLCH1, GDPD2

Transcription factor: POU4F3 (POU class 4 homeobox 3)
